Organism: Mus musculus
Source: TransmiR v3, ChIP-seq

Level 1: binding at a predicted promoter (1):
mmu-mir-6236

Transcription factor: Pcna (proliferating cell nuclear antigen)
